DrugBank Drug Targets
Organism: Homo sapiens
Source: Harmonizome
Sets of proteins targeted by drugs by manual literature curation

Oseltamivir: ABCC4, CES1, NEU1, NEU2, SLC15A1, SLC22A8
13-Acetylphorbol: PRKCD
Kabiramide C: ACTA1
  An organic molecular entity that has formula C48H71N5O14. (Chemical Entities of Biological Interest Ontology, CHEBI_68063)
4-[3-(1,4-diazepan-1-ylcarbonyl)-4-fluorobenzyl]phthalazin-1(2H)-one: PARP3
Chlorthalidone: SLC12A1
  An isoindole that has formula C14H11ClN2O4S. (Chemical Entities of Biological Interest Ontology, CHEBI_3654)
NCX 4016: PTGS1
Moexipril: ACE, ACE2, SLC15A1, SLC15A2
Carglumic Acid: CPS1
Iobenguane: SLC6A2
Swainsonine: MAN2A1
  An indolizidine alkaloid isolated from the plant Swainsona canescens with three hydroxy substituents at positions 1, 2 and 8. (Chemical Entities of Biological Interest Ontology, CHEBI_9367)
Vilazodone: CYP2C18, HTR1A, SLC6A4
Glyoxalate, Glyoxylate: SLC16A3
D-Limonene 1,2-Epoxide: LCN9
FR233623: ADA
Trametinib: MAP2K1, MAP2K2
  A pyridopyrimidine that is used (as its dimethyl sulfoxide addition compound) for the treatment of patients with unresectable or metastatic melanoma with BRAF V600E or V600K mutations, and who have not received prior BRAF inhibitor treatment. (Chemical Entities of Biological Interest Ontology, CHEBI_75998)
INSM-18: EGFR, IGF1R
Uracil: DPYD, UCKL1
Fingolimod: CYP4F12, CYP4F2, S1PR5, SPHK1
Nizatidine: ABCB1, BCHE, HRH2
Busulfan: GSTA1, GSTA2, GSTM1, GSTP1, MGST2
Atl146e: ADORA2A
Di-Stearoyl-3-Sn-Phosphatidylethanolamine: PSAP
Indapamide: KCNE1, KCNQ1
Ketorolac: PTGS1, PTGS2
FARNESYL THIOPYROPHOSPHATE: GGPS1, MVK
Fluorotryptophane: GSTM1, TPI1
Verdoheme: HMOX1
Eptifibatide: ITGB3
Dichloroacetic Acid: PDK1
  An organochlorine compound comprising acetic acid carrying two chloro substituents at the 2-position. It occurs in nature in seaweed, Asparagopsis taxiformis. (Chemical Entities of Biological Interest Ontology, CHEBI_36386)
Proguanil: CYP2E1, DHFR
